microRNA set: mir-1297
Organism: Rattus norvegicus
Source: miEAA, miRBase Family precursor

microRNAs (1):
- rno-mir-1297
